Goldenhar syndrome
Xenopus laevis, Alliance of Genome Resources disease annotations

A syndrome that is characterized by incomplete development of the ear, nose, soft palate, lip, and mandible. It is associated with anomalous development of the first branchial arch and second branchial arch.

Identifier: DOID:2907
Synonyms: CFM1; Craniofacial Microsomia; craniofacial microsomia 1; craniofacial microsomias; Facioauriculovertebral Dysplasia; facioauriculovertebral dysplasias
Parent terms: is a syndrome; is a Mandibulofacial Dysostosis
Evidence codes: IEA electronic annotation

Associated genes (2):
- sf3b2.L (splicing factor 3b subunit 2 L homeolog): implicated via orthology, IEA based on SF3B2 (Hsa)
- sf3b2.S (splicing factor 3b subunit 2 S homeolog): implicated via orthology, IEA based on SF3B2 (Hsa)
